caudal periventricular hypothalamus
Danio rerio, Alliance of Genome Resources curated wild-type expression

Diencephalic nucleus which is part of the caudal hypothalamus and surrounds the paired posterior ventricular recesses of the third ventricle. From Neuroanatomy of the Zebrafish Brain.

Identifier: ZFA:0000324
Synonyms: caudal zone of periventricular hypothalamus; nucleus periventricularis hypothalami, zona caudalis
Parent terms: is a diencephalic nucleus; part of caudal hypothalamic zone
Child terms with annotated genes: nucleus of the lateral recess (2); nucleus of the posterior recess (6)
Aspect: zebrafish anatomy

Genes expressed here (79):
- adra2a (adrenoceptor alpha 2A): (Adult, RNA in situ) PMID:17941721
- angpt1 (angiopoietin 1): (Juvenile:Days 30-44, RNA in situ) PMID:26108626
- anos1a (anosmin 1a): (Adult, RNA in situ) PMID:22472058
- anos1b (anosmin 1b): (Adult, RNA in situ) PMID:22472058
- ar (androgen receptor): (Adult, RNA in situ) PMID:18816841
- cdh6 (cadherin 6): (Adult, RNA in situ) PMID:25612302
- crhb (corticotropin releasing hormone b): (Adult, RNA in situ) PMID:17436299
- crhbp (corticotropin releasing hormone binding protein): (Adult, RNA in situ) PMID:17436299
- cyp19a1b (cytochrome P450 family 19 subfamily A member 1b): (Juvenile:Days 45-89, immunohistochemistry) PMID:17937394; (Juvenile:Days 30-44, immunohistochemistry) PMID:17937394; 1 more
- ddc (dopa decarboxylase): (Juvenile:Days 30-44, RNA in situ) PMID:20017209
- dlx1a (distal-less homeobox 1a): (Adult, RNA in situ) PMID:32497078
- dlx2a (distal-less homeobox 2a): (Adult, RNA in situ) PMID:32497078
- dlx5a (distal-less homeobox 5a): (Adult, RNA in situ) PMID:32497078
- dlx6a (distal-less homeobox 6a): (Adult, RNA in situ) PMID:32497078
- dre-mir-221 (microRNA 221): (Adult, RNA in situ) PMID:17711588
- fbrs (fibrosin): (Juvenile:Days 30-44, RNA in situ) PMID:28626003
- fbrsl1 (fibrosin like 1): (Juvenile:Days 30-44, RNA in situ) PMID:28626003
- foxd7 (forkhead box D7): (Larval:Protruding-mouth, RNA in situ) PMID:31917260
- gad1b (glutamate decarboxylase 1b): (Adult, RNA in situ) PMID:17941721; (Adult, RNA in situ) PMID:25421126
- gal (galanin and GMAP prepropeptide): (Larval:Day 4, immunohistochemistry) PMID:22522977; (Hatching:Long-pec, immunohistochemistry) PMID:22522977; 2 more
- gfra1a (gdnf family receptor alpha 1a): (Adult, RNA in situ) PMID:20572899
- gfra1b (gdnf family receptor alpha 1b): (Adult, RNA in situ) PMID:20572899
- ghrl (ghrelin and obestatin prepropeptide): (Adult, immunohistochemistry) PMID:20138234; (Adult, RNA in situ) PMID:20138234
- ghsra (growth hormone secretagogue receptor a): (Adult, RNA in situ) PMID:20138234
- ghsrb (growth hormone secretagogue receptor b): (Adult, RNA in situ) PMID:20138234
- gnaq (G protein subunit alpha q): (Adult, immunohistochemistry) PMID:36437928
- gnrh3 (gonadotropin-releasing hormone 3): (Adult, immunohistochemistry) PMID:26157069
- gper1 (G protein-coupled estrogen receptor 1): (Adult, RNA in situ) PMID:19228597
- grid2 (glutamate ionotropic receptor delta type subunit 2): (Adult, RNA in situ) PMID:17685489
- grm1a (glutamate metabotropic receptor 1a): (Adult, RNA in situ) PMID:23047810
- grm1b (glutamate metabotropic receptor 1b): (Adult, RNA in situ) PMID:23047810
- grm5a (glutamate metabotropic receptor 5a): (Adult, RNA in situ) PMID:23047810
- grm5b (glutamate metabotropic receptor 5b): (Adult, RNA in situ) PMID:23047810
- grm8a (glutamate metabotropic receptor 8a): (Adult, RNA in situ) PMID:35769333
- grm8b (glutamate metabotropic receptor 8b): (Adult, RNA in situ) PMID:35769333
- hcrtr2 (hypocretin receptor 2): (Adult, RNA in situ) PMID:17941721
- hrh3 (histamine receptor H3): (Adult, RNA in situ) PMID:32743878
- htr1ab (5-hydroxytryptamine receptor 1A b): (Larval:Protruding-mouth, RNA in situ) PMID:18839395; (Adult, RNA in situ) PMID:18839395
- id1 (inhibitor of DNA binding 1, HLH protein): (Adult, RNA in situ) PMID:26107416
- id2a (inhibitor of DNA binding 2a): (Adult, RNA in situ) PMID:26107416
- id3 (inhibitor of DNA binding 3): (Adult, RNA in situ) PMID:26107416
- id4 (inhibitor of DNA binding 4): (Adult, RNA in situ) PMID:26107416
- kcnk10a (potassium two pore domain channel subfamily K member 10a): (Adult, RNA in situ) PMID:29074372
- kiss1ra (KISS1 receptor a): (Adult, immunohistochemistry) PMID:31471710
- lepr (leptin receptor): (Adult, RNA in situ) PMID:25421126; (Adult, RNA in situ) PMID:19941865
- mchr1a (melanin-concentrating hormone receptor 1a): (Adult, RNA in situ) PMID:19827161
- mdka (midkine a): (Adult, RNA in situ) PMID:35204047
- mir92b (microRNA 92b): (Adult, RNA in situ) PMID:17711588; (Larval:Day 5, RNA in situ) PMID:17711588
- ncam1a (neural cell adhesion molecule 1a): (Adult, RNA in situ) PMID:11461158
- nos1 (nitric oxide synthase 1 (neuronal)): (Adult, RNA in situ) PMID:28951000
- nptx2a (neuronal pentraxin 2a): (Adult, RNA in situ) PMID:25466900
- npvf (neuropeptide VF precursor): (Adult, RNA in situ) PMID:29635430
- npy (neuropeptide Y): (Adult, RNA in situ) PMID:29329911
- nts (neurotensin): (Adult, RNA in situ) PMID:25421126; (Larval:Day 4, RNA in situ) PMID:25421126; 1 more
- ntsr1 (neurotensin receptor 1 (high affinity)): (Adult, RNA in situ) PMID:25421126; (Hatching:Long-pec, RNA in situ) PMID:25421126
- otpa (orthopedia homeobox a): (Larval:Protruding-mouth, RNA in situ) PMID:24073233
- pcdh17 (protocadherin 17): (Adult, RNA in situ) PMID:25612302
- pcdh19 (protocadherin 19): (Adult, RNA in situ) PMID:25612302
- pmchl (pro-melanin-concentrating hormone, like): (Hatching:Long-pec, RNA in situ) PMID:19827161
- prok2 (prokineticin 2): (Adult, RNA in situ) PMID:20102264
- roraa (RAR-related orphan receptor A, paralog a): (Adult, RNA in situ) PMID:17685489
- septin3 (septin 3): (Adult, RNA in situ) PMID:28261064
- septin5a (septin 5a): (Adult, RNA in situ) PMID:28261064
- septin5b (septin 5b): (Adult, RNA in situ) PMID:28261064
- septin8a (septin 8a): (Adult, RNA in situ) PMID:28414113
- septin8b (septin 8b): (Adult, RNA in situ) PMID:28414113
- setd5 (SET domain containing 5): (Adult, RNA in situ) PMID:36613611
- slc17a6a (solute carrier family 17 member 6a): (Adult, RNA in situ) PMID:25466900
- slc6a3 (solute carrier family 6 member 3): (Juvenile:Days 30-44, RNA in situ) PMID:20017209
- slc6a4b (solute carrier family 6 member 4b): (Adult, RNA in situ) PMID:18839395
- smim20 (small integral membrane protein 20): (Adult, RNA in situ) PMID:33385537
- st8sia2 (ST8 alpha-N-acetyl-neuraminide alpha-2,8-sialyltransferase 2): (Adult, RNA in situ) PMID:17462622
- tac1 (tachykinin precursor 1): (Adult, RNA in situ) PMID:22430310
- tac3a (tachykinin precursor 3a): (Adult, RNA in situ) PMID:22430310
- tafa2: (Adult, RNA in situ) PMID:29339520
- th (tyrosine hydroxylase): (Hatching:Long-pec, RNA in situ) PMID:25421126; (Juvenile:Days 30-44, RNA in situ) PMID:20017209; 3 more
- th2 (tyrosine hydroxylase 2): (Adult, RNA in situ) PMID:20123022; (Juvenile:Days 30-44, RNA in situ) PMID:20017209
- xgb (x globin): (Adult, immunohistochemistry) PMID:21949889
- zbtb18 (zinc finger and BTB domain containing 18): (Adult, RNA in situ) PMID:26107416

Further genes annotated to more specific terms (3):
- adcyap1a (adenylate cyclase activating polypeptide 1a)
- cxcr4a (C-X-C motif chemokine receptor 4a)
- pgr (progesterone receptor)
